septation
Homo sapiens, Harmonizome dataset GeneRIF Biological Term Annotations

The assembly and arrangement of a septum that spans the plasma membrane interface between progeny cells following cytokinesis. The progeny cells that form a barrier septum are not able to exchange intracellular material. (Gene Ontology, GO_0000917)

Set type: biological term
Association: gene-biological term associations from literature-supported statements describing functions of genes
Measurement: association by literature curation

Genes (7):
ZEB2, ELANE, HEY2, HAND1, PLXND1, EVI5, MIR134
